response to prostaglandin E (GO:0034695)
Mus musculus, miEAA, GO Annotations indirect mature

microRNAs (11):
mmu-let-7b-5p, mmu-miR-1199-5p, mmu-miR-181a-5p, mmu-miR-202-3p, mmu-miR-21a-5p, mmu-miR-3069-3p, mmu-miR-3095-3p, mmu-miR-340-5p, mmu-miR-370-3p, mmu-miR-378a-3p, mmu-miR-9-5p
